Relations of Homo sapiens ZNF587B in curated interaction databases, through Pathway Commons

ZNF587B interacts with NOTCH2 (BioGRID) [PMID 33961781]; RNF4 (BioGRID) [PMID 29180619]; SMAD9 (BioGRID) [PMID 15231748]; SPDYE4 (IntAct) [PMID 35016035]; TRIM25 (BioGRID) [PMID 29117863]; TRIM28 (BioGRID) [PMID 33961781]; ZNF467 (BioGRID) [PMID 33961781].